# TWIK-related alkaline pH activated K+ channel (TALK)

Organism: Rattus norvegicus
Source: Reactome, Enrichment Map gene sets
Note: members projected from human orthologs

Genes (1):
Kcnk16

Identifier: 10185953
